# neuron projection extension involved in neuron projection guidance (GO:1902284)

Organism: Caenorhabditis elegans
Source: WormEnrichr library GO Biological Process 2018
Set type: genes annotated to a Gene Ontology biological process

Genes (13):
- unc-130 (Forkhead box protein unc-130)
- mig-2 (Ras-related C3 botulinum toxin substrate 1;Signal recognition particle protein)
- enu-3.6 (ENhancer of Uncoordination)
- pink-1 (Serine/threonine-protein kinase pink-1, mitochondrial)
- enu-3.5 (ENhancer of Uncoordination)
- enu-3.2 (ENhancer of Uncoordination)
- enu-3.3 (ENhancer of Uncoordination)
- enu-3.4 (pseudo)
- enu-3.1 (ENhancer of Uncoordination)
- rac-2 (Ras-related protein rac-2)
- dgn-1 (Dystroglycan 1)
- lrk-1 (Leucine-rich repeat serine/threonine-protein kinase 1)
- ced-10 (Ras-related protein ced-10)
